# Cancer stem cell, Undefined, Primary Central Nervous System Lymphoma

Organism: Homo sapiens
Source: CellMarker 2.0
Tissue: Undefined
Condition: Primary Central Nervous System Lymphoma

Marker genes (2):
- Nestin: experiment (PMID 28415725)
- PROM1 (prominin 1): reported as CD133; experiment (PMID 28415725)

Papers: Stat3-positive tumor cells contribute to vessels neoformation in primary central nervous system lymphoma. Oncotarget 2017 (PMID 28415725)
